Transcription factor: STAG1 (STAG1 cohesin complex component) (part 4 of 5)
Species: Homo sapiens
Database: TFLink, small- and large-scale evidence

Targets, continued:
PHETA1, PHETA2, PHF1, PHF10, PHF11, PHF12, PHF13, PHF14, PHF19, PHF2, PHF20, PHF20L1, PHF21A, PHF21B, PHF23, PHF24, PHF3, PHF5A, PHF6, PHF7, PHF8, PHGDH, PHGR1, PHIP, PHKA1,
PHKA2, PHKB, PHKG1, PHKG2, PHLDA1, PHLDA3, PHLDB1, PHLDB2, PHLDB3, PHLPP1, PHLPP2, PHOSPHO1, PHOSPHO2, PHOX2A, PHPT1, PHRF1, PHTF1, PHTF2, PHYH, PHYHD1, PHYHIP, PHYHIPL, PHYKPL, PI16, PI3,
PI4K2A, PI4K2B, PI4KA, PI4KB, PIANP, PIAS1, PIAS2, PIAS3, PIAS4, PIBF1, PICALM, PICK1, PID1, PIDD1, PIERCE1, PIERCE2, PIEZO1, PIEZO2, PIF1, PIGA, PIGB, PIGBOS1, PIGC, PIGF, PIGG,
PIGH, PIGK, PIGL, PIGM, PIGN, PIGO, PIGP, PIGQ, PIGR, PIGS, PIGT, PIGU, PIGV, PIGW, PIGX, PIGY, PIGZ, PIH1D1, PIH1D2, PIK3AP1, PIK3C2A, PIK3C2B, PIK3C2G, PIK3CA, PIK3CB,
PIK3CD, PIK3CG, PIK3IP1, PIK3R1, PIK3R2, PIK3R3, PIK3R4, PIK3R5, PIK3R6, PIKFYVE, PILRA, PILRB, PIM1, PIM2, PIM3, PIMREG, PIN1, PIN4, PINK1, PINLYP, PINX1, PIP4K2A, PIP4K2B, PIP4K2C, PIP4P2,
PIP5K1A, PIP5K1B, PIP5K1C, PIP5KL1, PIPOX, PIR, PIRT, PISD, PITHD1, PITPNA, PITPNB, PITPNC1, PITPNM1, PITPNM2, PITPNM3, PITRM1, PITX1, PITX2, PITX3, PIWIL2, PIWIL4, PJA2, PJVK, PKD1, PKD1L2,
PKD2, PKD2L1, PKD2L2, PKDCC, PKDREJ, PKHD1, PKHD1L1, PKIA, PKIB, PKIG, PKM, PKMYT1, PKN1, PKN2, PKN3, PKNOX1, PKNOX2, PKP1, PKP2, PKP3, PKP4, PLA2G12A, PLA2G15, PLA2G1B, PLA2G2C,
PLA2G2D, PLA2G2E, PLA2G2F, PLA2G3, PLA2G4A, PLA2G4B, PLA2G4C, PLA2G4D, PLA2G4E, PLA2G4F, PLA2G6, PLA2G7, PLA2R1, PLAA, PLAAT1, PLAAT2, PLAAT4, PLAAT5, PLAC1, PLAC8, PLAC9, PLAG1, PLAGL1, PLAGL2, PLAT,
PLB1, PLBD1, PLBD2, PLCB1, PLCB2, PLCB3, PLCB4, PLCD1, PLCD3, PLCD4, PLCG1, PLCG2, PLCH1, PLCL1, PLCL2, PLCXD1, PLCXD2, PLCXD3, PLCZ1, PLD1, PLD2, PLD3, PLD4, PLD5, PLD6,
PLEC, PLEK, PLEK2, PLEKHA1, PLEKHA2, PLEKHA3, PLEKHA4, PLEKHA5, PLEKHA6, PLEKHA7, PLEKHA8, PLEKHB1, PLEKHB2, PLEKHD1, PLEKHF1, PLEKHF2, PLEKHG1, PLEKHG2, PLEKHG3, PLEKHG4, PLEKHG4B, PLEKHG5, PLEKHG6, PLEKHG7, PLEKHH1,
PLEKHH2, PLEKHH3, PLEKHJ1, PLEKHM1, PLEKHM2, PLEKHM3, PLEKHN1, PLEKHO2, PLGRKT, PLIN2, PLIN3, PLIN4, PLIN5, PLK1, PLK2, PLK3, PLK4, PLK5, PLLP, PLOD1, PLOD3, PLP1, PLP2, PLPBP, PLPP1,
PLPP2, PLPP3, PLPP4, PLPP5, PLPP6, PLPP7, PLPPR2, PLPPR5, PLRG1, PLS1, PLS3, PLSCR1, PLSCR3, PLSCR4, PLTP, PLVAP, PLXDC1, PLXDC2, PLXNA1, PLXNA2, PLXNA3, PLXNA4, PLXNB1, PLXNB2, PLXNB3,
PLXNC1, PLXND1, PM20D1, PM20D2, PMAIP1, PMEL, PMEPA1, PMF1, PMFBP1, PMIS2, PML, PMM1, PMP22, PMPCA, PMPCB, PMS1, PMS2, PMVK, PNCK, PNISR, PNKD, PNKP, PNLDC1, PNLIPRP1, PNLIPRP2,
PNMA1, PNMA2, PNMA5, PNMA8A, PNMA8C, PNMT, PNN, PNO1, PNOC, PNP, PNPLA2, PNPLA3, PNPLA4, PNPLA5, PNPLA6, PNPLA7, PNPLA8, PNPO, PNPT1, PNRC1, PNRC2, POC1A, POC1B, POC1B-GALNT4, POC5,
PODN, PODNL1, PODXL, PODXL2, POF1B, POFUT1, POFUT2, POFUT3, POFUT4, POGK, POGLUT1, POGLUT2, POGLUT3, POGZ, POLA1, POLA2, POLB, POLD1, POLD2, POLD3, POLD4, POLDIP2, POLDIP3, POLE, POLE2,
POLE3, POLE4, POLG, POLG2, POLH, POLI, POLK, POLL, POLM, POLN, POLQ, POLR1A, POLR1B, POLR1C, POLR1D, POLR1E, POLR1F, POLR1G, POLR1H, POLR2A, POLR2B, POLR2C, POLR2D, POLR2E, POLR2F,
POLR2G, POLR2H, POLR2I, POLR2J, POLR2J3, POLR2K, POLR2L, POLR2M, POLR3A, POLR3B, POLR3C, POLR3D, POLR3E, POLR3F, POLR3G, POLR3GL, POLR3H, POLR3K, POLRMT, POM121, POM121C, POM121L12, POM121L2, POMC, POMGNT1,
POMGNT2, POMK, POMP, POMT1, POMT2, POMZP3, PON3, POP1, POP4, POP5, POP7, POPDC1, POPDC3, POR, PORCN, POT1, POU2AF1, POU2AF3, POU2F1, POU2F2, POU2F3, POU3F1, POU3F2, POU3F3, POU4F1,
POU4F2, POU4F3, POU5F1B, POU6F1, POU6F2, PPA2, PPAN, PPARA, PPARD, PPARG, PPARGC1A, PPARGC1B, PPAT, PPCDC, PPCS, PPDPF, PPEF1, PPFIA1, PPFIA2, PPFIA3, PPFIA4, PPFIBP2, PPHLN1, PPIA, PPIB,
PPIC, PPID, PPIE, PPIF, PPIG, PPIH, PPIL2, PPIL3, PPIL4, PPIL6, PPIP5K2, PPL, PPM1A, PPM1B, PPM1D, PPM1E, PPM1F, PPM1G, PPM1H, PPM1J, PPM1K, PPM1L, PPM1M, PPM1N, PPME1,
PPOX, PPP1CA, PPP1CB, PPP1CC, PPP1R10, PPP1R11, PPP1R12A, PPP1R12B, PPP1R12C, PPP1R13B, PPP1R13L, PPP1R14A, PPP1R14B, PPP1R14C, PPP1R14D, PPP1R15A, PPP1R15B, PPP1R16A, PPP1R16B, PPP1R17, PPP1R18, PPP1R1A, PPP1R1B, PPP1R1C, PPP1R2,
PPP1R21, PPP1R26, PPP1R27, PPP1R35, PPP1R36, PPP1R37, PPP1R3B, PPP1R3C, PPP1R3D, PPP1R3E, PPP1R3F, PPP1R3G, PPP1R42, PPP1R7, PPP1R8, PPP1R9B, PPP2CA, PPP2CB, PPP2R1A, PPP2R1B, PPP2R2A, PPP2R2C, PPP2R2D, PPP2R3A, PPP2R3B,
PPP2R3C, PPP2R5A, PPP2R5B, PPP2R5C, PPP2R5D, PPP2R5E, PPP3CA, PPP3CB, PPP3CC, PPP3R1, PPP4C, PPP4R1, PPP4R3A, PPP4R3B, PPP4R3C, PPP5C, PPP5D1P, PPP6C, PPP6R1, PPP6R2, PPP6R3, PPRC1, PPT1, PPT2, PPTC7,
PPWD1, PPY, PQBP1, PRAC1, PRAC2, PRADC1, PRAF2, PRAG1, PRAM1, PRAME, PRAP1, PRB2, PRC1, PRCC, PRCD, PRDM1, PRDM10, PRDM11, PRDM12, PRDM13, PRDM14, PRDM15, PRDM16, PRDM2, PRDM4,
PRDM5, PRDM6, PRDM8, PRDM9, PRDX2, PRDX3, PRDX4, PRDX5, PRDX6, PREB, PRELID1, PRELID2, PRELID3A, PRELID3B, PRELP, PREP, PREPL, PREX1, PRF1, PRG2, PRG3, PRH1, PRICKLE1, PRICKLE2, PRICKLE3,
PRICKLE4, PRIM1, PRIM2, PRIMA1, PRIMPOL, PRKAA1, PRKAA2, PRKAB1, PRKAB2, PRKACA, PRKACB, PRKACG, PRKAG1, PRKAG2, PRKAG3, PRKAR1A, PRKAR1B, PRKAR2A, PRKAR2B, PRKCA, PRKCB, PRKCD, PRKCE, PRKCG, PRKCH,
PRKCI, PRKCQ, PRKCSH, PRKCZ, PRKD1, PRKD2, PRKD3, PRKDC, PRKG1, PRKG2, PRKN, PRKRA, PRKRIP1, PRKX, PRLH, PRLHR, PRLR, PRM1, PRM2, PRM3, PRMT1, PRMT2, PRMT2IP, PRMT3, PRMT5,
PRMT6, PRMT7, PRMT9, PRND, PRNP, PRNT, PROB1, PROC, PROCA1, PROCR, PROK1, PROK2, PROKR1, PROKR2, PROM2, PROP1, PRORP, PROSER1, PROSER2, PROSER3, PROX1, PROX2, PROZ, PRP4K, PRPF18,
PRPF19, PRPF3, PRPF31, PRPF38A, PRPF38B, PRPF39, PRPF4, PRPF40A, PRPF40B, PRPF6, PRPH, PRPH2, PRPS1, PRPSAP1, PRPSAP2, PRR11, PRR12, PRR13, PRR14, PRR14L, PRR15, PRR15L, PRR16, PRR18, PRR19,
PRR22, PRR23A, PRR23B, PRR23C, PRR23E, PRR25, PRR29, PRR3, PRR30, PRR33, PRR34, PRR35, PRR36, PRR4, PRR5, PRR5-ARHGAP8, PRR5L, PRR7, PRRC1, PRRC2A, PRRC2B, PRRC2C, PRRG2, PRRG3, PRRG4,
PRRT1, PRRT1B, PRRT2, PRRT3, PRRT4, PRRX1, PRRX2, PRSS12, PRSS16, PRSS2, PRSS21, PRSS22, PRSS23, PRSS27, PRSS33, PRSS35, PRSS36, PRSS38, PRSS41, PRSS42P, PRSS45P, PRSS46P, PRSS48, PRSS50, PRSS51,
PRSS53, PRSS54, PRSS55, PRSS56, PRSS57, PRSS8, PRTFDC1, PRTG, PRUNE1, PRUNE2, PRX, PRXL2A, PRXL2B, PRXL2C, PSAP, PSAPL1, PSAT1, PSCA, PSD, PSD2, PSD3, PSD4, PSEN1, PSENEN, PSG1,
PSG11, PSG4, PSG5, PSG8, PSG9, PSIP1, PSKH1, PSKH2, PSMA1, PSMA2, PSMA3, PSMA4, PSMA5, PSMA6, PSMA7, PSMA8, PSMB1, PSMB10, PSMB11, PSMB3, PSMB4, PSMB6, PSMB7, PSMB9, PSMC1,
PSMC2, PSMC3, PSMC3IP, PSMC4, PSMC5, PSMC6, PSMD1, PSMD10, PSMD11, PSMD12, PSMD13, PSMD2, PSMD3, PSMD4, PSMD5, PSMD6, PSMD7, PSMD8, PSMD9, PSME1, PSME2, PSME3, PSME3IP1, PSME4, PSMF1,
PSMG1, PSMG2, PSMG4, PSORS1C1, PSPC1, PSPH, PSPN, PSRC1, PSTK, PSTPIP1, PSTPIP2, PTAFR, PTAR1, PTBP1, PTBP2, PTBP3, PTCD1, PTCD2, PTCD3, PTCH1, PTCH2, PTCHD1, PTCHD4, PTCRA, PTDSS1,
PTDSS2, PTEN, PTER, PTF1A, PTGDR, PTGDR2, PTGDS, PTGER1, PTGER2, PTGER3, PTGER4, PTGES, PTGES2, PTGES3, PTGES3L, PTGFRN, PTGIR, PTGIS, PTGR1, PTGR2, PTGR3, PTGS1, PTGS2, PTH1R, PTH2,
PTH2R, PTHLH, PTK2, PTK2B, PTK6, PTK7, PTMA, PTMS, PTOV1, PTP4A1, PTP4A2, PTPA, PTPDC1, PTPMT1, PTPN1, PTPN11, PTPN12, PTPN13, PTPN14, PTPN18, PTPN2, PTPN21, PTPN22, PTPN23, PTPN3,
PTPN4, PTPN5, PTPN6, PTPN7, PTPN9, PTPRA, PTPRC, PTPRCAP, PTPRD, PTPRE, PTPRF, PTPRG, PTPRH, PTPRJ, PTPRK, PTPRM, PTPRN, PTPRN2, PTPRO, PTPRQ, PTPRS, PTPRT, PTPRU, PTPRZ1, PTRH1,
PTRH2, PTRHD1, PTS, PTTG1, PTTG1IP, PTX4, PUDP, PUF60, PUM1, PUM2, PUM3, PURA, PURB, PURG, PUS1, PUS10, PUS3, PUS7, PUS7L, PUSL1, PVALEF, PVR, PVRIG, PWP1, PWWP2A,
PWWP2B, PWWP3A, PWWP3B, PXDC1, PXDN, PXDNL, PXK, PXMP2, PXMP4, PXN, PXT1, PXYLP1, PYCARD, PYCR1, PYCR2, PYCR3, PYDC1, PYGB, PYGL, PYGM, PYGO1, PYGO2, PYM1, PYROXD1, PYROXD2,
PYURF, PYY, QARS1, QDPR, QKI, QNG1, QPCT, QPCTL, QPRT, QRFP, QRFPR, QRICH1, QRICH2, QRSL1, QSER1, QSOX1, QSOX2, QTGAL, QTMAN, QTRT1, QTRT2, R3HCC1, R3HCC1L, R3HDM1, R3HDM2,
R3HDM4, R3HDML, RAB10, RAB11A, RAB11B, RAB11FIP1, RAB11FIP2, RAB11FIP3, RAB11FIP4, RAB11FIP5, RAB12, RAB13, RAB14, RAB15, RAB17, RAB18, RAB19, RAB1A, RAB1B, RAB20, RAB21, RAB22A, RAB23, RAB24, RAB25,
RAB26, RAB27A, RAB27B, RAB28, RAB29, RAB2A, RAB2B, RAB30, RAB31, RAB32, RAB33A, RAB33B, RAB34, RAB35, RAB36, RAB37, RAB38, RAB39A, RAB39B, RAB3A, RAB3B, RAB3C, RAB3D, RAB3GAP1, RAB3GAP2,
RAB3IL1, RAB3IP, RAB40B, RAB40C, RAB42, RAB43, RAB44, RAB4A, RAB4B, RAB5A, RAB5B, RAB5C, RAB5IF, RAB6A, RAB6B, RAB7A, RAB7B, RAB8A, RAB8B, RAB9A, RABAC1, RABEP1, RABEP2, RABEPK, RABGAP1,
RABGAP1L, RABGEF1, RABGGTA, RABGGTB, RABIF, RABL2A, RABL2B, RABL3, RABL6, RAC1, RAC2, RAC3, RACGAP1, RACK1, RAD1, RAD17, RAD18, RAD21, RAD21L1, RAD23A, RAD23B, RAD50, RAD51, RAD51AP1, RAD51AP2,
RAD51B, RAD51C, RAD51D, RAD52, RAD54B, RAD54L, RAD54L2, RAD9A, RAD9B, RADIL, RADX, RAE1, RAET1E, RAET1G, RAET1L, RAF1, RAG1, RAG2, RAI1, RAI14, RALA, RALB, RALBP1, RALGAPA1, RALGAPA2,
RALGAPB, RALGDS, RALGPS1, RALGPS2, RALY, RALYL, RAMAC, RAMP1, RAMP3, RAN, RANBP1, RANBP10, RANBP17, RANBP2, RANBP3, RANBP6, RANBP9, RANGAP1, RANGRF, RAP1B, RAP1GAP, RAP1GAP2, RAP1GDS1, RAP2A, RAP2B,
RAP2C, RAPGEF1, RAPGEF2, RAPGEF3, RAPGEF4, RAPGEF5, RAPGEF6, RAPGEFL1, RAPH1, RAPSN, RARA, RARG, RARRES1, RARS1, RARS2, RASA1, RASA2, RASA3, RASAL1, RASAL2, RASAL3, RASD1, RASD2, RASEF, RASGEF1A,
RASGEF1B, RASGEF1C, RASGRF1, RASGRF2, RASGRP1, RASGRP2, RASGRP3, RASGRP4, RASIP1, RASL10A, RASL10B, RASL11A, RASL11B, RASL12, RASSF1, RASSF10, RASSF2, RASSF4, RASSF5, RASSF6, RASSF8, RAVER1, RAVER2, RAX, RAX2,
RB1, RB1CC1, RBBP4, RBBP5, RBBP6, RBBP7, RBBP8NL, RBBP9, RBCK1, RBFA, RBFOX1, RBFOX2, RBFOX3, RBIS, RBKS, RBL1, RBL2, RBM10, RBM11, RBM12, RBM12B, RBM14, RBM15, RBM15B, RBM17,
RBM18, RBM19, RBM20, RBM22, RBM24, RBM25, RBM26, RBM27, RBM28, RBM3, RBM33, RBM34, RBM38, RBM39, RBM4, RBM42, RBM43, RBM44, RBM45, RBM46, RBM47, RBM48, RBM4B, RBM5, RBM6,
RBM7, RBM8A, RBMS1, RBMS3, RBMX, RBMX2, RBP1, RBP2, RBP3, RBP5, RBP7, RBPJ, RBPJL, RBPMS, RBPMS2, RBSN, RBX1, RC3H1, RC3H2, RCAN1, RCAN2, RCAN3, RCBTB1, RCBTB2, RCC1,
RCC1L, RCC2, RCCD1, RCE1, RCHY1, RCL1, RCN1, RCN2, RCN3, RCOR1, RCOR2, RCOR3, RCSD1, RCVRN, RD3, RDH10, RDH11, RDH13, RDH14, RDH5, RDH8, RDX, REC114, REC8, RECK,
RECQL, RECQL4, RECQL5, REDIC1, REEP1, REEP2, REEP3, REEP4, REEP5, REEP6, REG4, REL, RELA, RELB, RELCH, RELL1, RELL2, RELN, RELT, REM1, REM2, REN, RENBP, REPIN1, REPS1,
REPS2, RER1, RERE, RERG, RERGL, RESF1, REST, RET, RETN, RETREG1, RETREG2, RETREG3, RETSAT, REV1, REV3L, REX1BD, REXO1, REXO2, REXO4, REXO5, RFC1, RFC2, RFC3, RFC4, RFESD,
RFFL, RFK, RFLNA, RFLNB, RFNG, RFPL2, RFPL3, RFPL3S, RFT1, RFTN1, RFWD3, RFX1, RFX2, RFX3, RFX4, RFX5, RFX6, RFX7, RFX8, RFXANK, RFXAP, RGCC, RGL1, RGL2, RGL3,
RGL4, RGMA, RGMB, RGP1, RGPD8, RGR, RGS1, RGS10, RGS11, RGS12, RGS13, RGS14, RGS16, RGS17, RGS19, RGS2, RGS20, RGS22, RGS3, RGS4, RGS5, RGS6, RGS7, RGS7BP, RGS8,
RGS9, RGS9BP, RHBDD1, RHBDD2, RHBDD3, RHBDF1, RHBDF2, RHBDL1, RHBDL2, RHBDL3, RHBG, RHCE, RHCG, RHEB, RHEBL1, RHEX, RHNO1, RHO, RHOA, RHOB, RHOBTB1, RHOBTB2, RHOBTB3, RHOC, RHOD,
RHOF, RHOG, RHOH, RHOQ, RHOT1, RHOT2, RHOU, RHOV, RHPN1, RHPN2, RIBC1, RIBC2, RIC1, RIC3, RIC8A, RIC8B, RICTOR, RIDA, RIF1, RIGI, RIIAD1, RILP, RILPL1, RILPL2, RIMBP2,
RIMKLA, RIMKLB, RIMOC1, RIMS1, RIMS2, RIMS3, RIMS4, RIN1, RIN2, RIN3, RING1, RINL, RINT1, RIOK1, RIOK2, RIOX1, RIOX2, RIPK1, RIPK2, RIPK3, RIPK4, RIPOR1, RIPOR2, RIPOR3, RIPPLY1,
RIPPLY2, RIPPLY3, RIT1, RITA1, RLBP1, RLF, RLIG1, RLIM, RLN1, RLN3, RMC1, RMDN1, RMDN2, RMDN3, RMI1, RMI2, RMND1, RMND5A, RMND5B, RNASE1, RNASE11, RNASE13, RNASE4, RNASE7, RNASE8,
RNASEH1, RNASEH2A, RNASEH2B, RNASEH2C, RNASEK, RNASEK-C17orf49, RNASEL, RNASET2, RND1, RND2, RND3, RNF10, RNF103, RNF11, RNF111, RNF112, RNF113A, RNF113B, RNF114, RNF115, RNF121, RNF122, RNF123, RNF126, RNF128,
RNF13, RNF130, RNF135, RNF138, RNF139, RNF14, RNF141, RNF144A, RNF144B, RNF145, RNF146, RNF149, RNF150, RNF151, RNF152, RNF157, RNF166, RNF167, RNF168, RNF169, RNF17, RNF170, RNF175, RNF180, RNF181,
RNF182, RNF183, RNF185, RNF186, RNF187, RNF19A, RNF19B, RNF2, RNF207, RNF208, RNF212, RNF213, RNF214, RNF215, RNF216, RNF217, RNF220, RNF222, RNF223, RNF224, RNF225, RNF227, RNF24, RNF25, RNF26,
RNF31, RNF32, RNF34, RNF38, RNF39, RNF4, RNF40, RNF41, RNF43, RNF44, RNF6, RNF7, RNF8, RNFT1, RNFT2, RNGTT, RNH1, RNLS, RNMT, RNPEP, RNPEPL1, RNPS1, RO60, ROBO1, ROBO2,
ROBO3, ROBO4, ROCK1, ROCK2, ROGDI, ROM1, ROMO1, ROPN1L, ROR1, ROR2, RORA, RORB, RORC, RP1L1, RP2, RP9, RPA1, RPA2, RPA3, RPAIN, RPAP1, RPAP2, RPAP3, RPE, RPEL1,
RPF2, RPGR, RPGRIP1, RPGRIP1L, RPH3A, RPH3AL, RPIA, RPL10, RPL10A, RPL10L, RPL11, RPL12, RPL13, RPL13A, RPL14, RPL15, RPL17, RPL17-C18orf32, RPL18, RPL18A, RPL19, RPL21, RPL22, RPL22L1, RPL23,
RPL23A, RPL24, RPL26, RPL26L1, RPL27, RPL27A, RPL28, RPL29, RPL3, RPL30, RPL31, RPL32, RPL34, RPL35, RPL35A, RPL36, RPL36A, RPL36A-HNRNPH2, RPL36AL, RPL37, RPL38, RPL39, RPL39L, RPL3L, RPL41,
RPL5, RPL6, RPL7, RPL7A, RPL7L1, RPL8, RPL9, RPLP0, RPLP1, RPLP2, RPN1, RPN2, RPP14, RPP21, RPP25, RPP25L, RPP30, RPP38, RPP40, RPRD1A, RPRD1B, RPRD2, RPRM, RPRML, RPS10,
RPS10-NUDT3, RPS11, RPS12, RPS13, RPS14, RPS15, RPS15A, RPS16, RPS17, RPS18, RPS19, RPS19BP1, RPS2, RPS20, RPS21, RPS23, RPS24, RPS25, RPS26, RPS27, RPS27A, RPS27L, RPS28, RPS29, RPS3,
RPS3A, RPS4X, RPS4Y1, RPS5, RPS6, RPS6KA1, RPS6KA2, RPS6KA3, RPS6KA4, RPS6KA5, RPS6KA6, RPS6KB1, RPS6KB2, RPS6KC1, RPS6KL1, RPS7, RPS8, RPS9, RPSA, RPTOR, RPUSD1, RPUSD2, RPUSD3, RPUSD4, RRAD,
RRAGA, RRAGB, RRAGC, RRAGD, RRAS, RRAS2, RRBP1, RREB1, RRH, RRM1, RRM2, RRM2B, RRN3, RRP1, RRP12, RRP15, RRP1B, RRP36, RRP7A, RRP8, RRP9, RRS1, RSAD1, RSAD2, RSBN1,
RSBN1L, RSF1, RSKR, RSL1D1, RSL24D1, RSPH1, RSPH14, RSPH3, RSPH4A, RSPH6A, RSPH9, RSPO1, RSPO2, RSPO3, RSPO4, RSPRY1, RSRC1, RSRC2, RSRP1, RSU1, RTBDN, RTCA, RTCB, RTEL1, RTEL1-TNFRSF6B,
RTF1, RTF2, RTKN, RTKN2, RTL1, RTL10, RTL5, RTL6, RTL8A, RTL8B, RTL8C, RTL9, RTN1, RTN2, RTN3, RTN4, RTN4IP1, RTN4R, RTN4RL1, RTN4RL2, RTP1, RTP2, RTP3, RTP4, RTRAF,
RTTN, RUBCN, RUBCNL, RUFY1, RUFY2, RUFY3, RUFY4, RUNDC1, RUNDC3A, RUNX1, RUNX1T1, RUNX2, RUNX3, RUSC1, RUSC2, RUSF1, RUVBL1, RUVBL2, RWDD1, RWDD2A, RWDD2B, RWDD3, RWDD4, RXFP1, RXFP3,
RXFP4, RXRA, RXRB, RXRG, RXYLT1, RYBP, RYK, RYR1, RYR2, RYR3, S100A1, S100A10, S100A11, S100A13, S100A14, S100A16, S100A2, S100A3, S100A4, S100A5, S100A6, S100A7P3, S100A8, S100A9, S100B,
S100P, S100PBP, S1PR1, S1PR2, S1PR3, S1PR4, S1PR5, SAA1, SAA2, SAA2-SAA4, SAAL1, SAC3D1, SACK1A, SACK1B, SACK1C, SACK1D, SACK1E, SACK1F, SACK1G, SACK1H, SACM1L, SACS, SAE1, SAFB, SAFB2,
SAG, SAGE1, SALL1, SALL4, SAMD10, SAMD11, SAMD12, SAMD14, SAMD15, SAMD3, SAMD4A, SAMD4B, SAMD5, SAMD8, SAMD9, SAMHD1, SAMM50, SAMSN1, SAMTOR, SANBR, SAP130, SAP18, SAP25, SAP30, SAP30BP,
SAP30L, SAPCD1, SAPCD2, SAR1A, SAR1B, SARAF, SARDH, SARM1, SARNP, SARS1, SARS2, SART1, SART3, SASH3, SASS6, SAT1, SAT2, SATB1, SATB2, SATL1, SAV1, SAXO1, SAXO2, SAXO4, SAXO5,
SAXO6, SAYSD1, SBDS, SBF1, SBF2, SBK1, SBK2, SBK3, SBNO1, SBNO2, SBSN, SC5D, SCAF1, SCAF11, SCAF4, SCAF8, SCAI, SCAMP1, SCAMP2, SCAMP4, SCAMP5, SCAND1, SCAND3, SCAP, SCAPER,
SCARA3, SCARA5, SCARB1, SCARB2, SCARF2, SCCPDH, SCD, SCD5, SCFD1, SCFD2, SCG2, SCG3, SCGB1A1, SCGB1C1, SCGB1C2, SCGB1D1, SCGB1D4, SCGB2A1, SCGB2A2, SCGB2B2, SCGB3A1, SCGN, SCIMP, SCIN, SCLT1,
SCLY, SCMH1, SCML2, SCN1A, SCN1B, SCN2A, SCN3A, SCN3B, SCN4A, SCN4B, SCN5A, SCN7A, SCN8A, SCN9A, SCNM1, SCNN1A, SCNN1B, SCNN1D, SCNN1G, SCO1, SCO2, SCOC, SCP2, SCPEP1, SCRIB,
SCRN2, SCRN3, SCRT1, SCRT2, SCUBE1, SCUBE2, SCUBE3, SCX, SCYGR5, SCYGR8, SCYL1, SCYL2, SCYL3, SDAD1, SDC1, SDC3, SDC4, SDCBP, SDCBP2, SDCCAG8, SDE2, SDF2, SDF2L1, SDF4, SDHA,
SDHAF1, SDHAF2, SDHAF4, SDHB, SDHC, SDHD, SDK1, SDK2, SDR16C5, SDR39U1, SDR42E1, SDR42E2, SDR9C7, SDS, SDSL, SEBOX, SEC11A, SEC11C, SEC13, SEC14L1, SEC14L2, SEC14L3, SEC14L4, SEC14L5, SEC14L6,
SEC16A, SEC16B, SEC22A, SEC22B, SEC22C, SEC23A, SEC23B, SEC23IP, SEC24A, SEC24B, SEC24C, SEC24D, SEC31A, SEC31B, SEC61A1, SEC61A2, SEC61B, SEC61G, SEC62, SEC63, SECISBP2, SECISBP2L, SECTM1, SEH1L, SEL1L2,
SEL1L3, SELE, SELENBP1, SELENOF, SELENOH, SELENOI, SELENOK, SELENOM, SELENON, SELENOO, SELENOP, SELENOS, SELENOV, SELENOW, SELL, SELPLG, SEM1, SEMA3B, SEMA3C, SEMA3D, SEMA3E, SEMA3F, SEMA3G, SEMA4A, SEMA4B,
SEMA4C, SEMA4D, SEMA4F, SEMA4G, SEMA5A, SEMA5B, SEMA6A, SEMA6B, SEMA6C, SEMA6D, SEMA7A, SENP1, SENP2, SENP3, SENP3-EIF4A1, SENP5, SENP6, SENP7, SEPHS1, SEPHS2, SEPSECS, SEPTIN1, SEPTIN10, SEPTIN11, SEPTIN12,
SEPTIN2, SEPTIN3, SEPTIN4, SEPTIN5, SEPTIN6, SEPTIN7, SEPTIN8, SEPTIN9, SERAC1, SERBP1, SERF2, SERGEF, SERHL2, SERINC1, SERINC2, SERINC3, SERINC4, SERINC5, SERP1, SERP2, SERPINA11, SERPINA12, SERPINA3, SERPINA4, SERPINA5,
SERPINA7, SERPINB1, SERPINB6, SERPINB8, SERPINB9, SERPINC1, SERPIND1, SERPINE1, SERPINE2, SERPINF1, SERPING1, SERPINH1, SERPINI1, SERTAD1, SERTAD2, SERTAD3, SERTAD4, SERTM1, SESN1, SESN2, SESN3, SESTD1, SETBP1, SETD1A, SETD1B,
SETD2, SETD3, SETD4, SETD5, SETD6, SETD7, SETD9, SETDB1, SETDB2, SETMAR, SETX, SEZ6, SEZ6L, SEZ6L2, SF1, SF3A1, SF3A2, SF3A3, SF3B1, SF3B2, SF3B3, SF3B4, SF3B5, SF3B6, SFI1,
SFMBT1, SFMBT2, SFN, SFPQ, SFR1, SFRP1, SFRP2, SFRP4, SFRP5, SFSWAP, SFT2D1, SFT2D2, SFT2D3, SFTA2, SFTA3, SFTPA1, SFTPA2, SFTPB, SFTPC, SFTPD, SFXN1, SFXN2, SFXN3, SFXN4, SFXN5,
SGCA, SGCB, SGCE, SGCZ, SGF29, SGIP1, SGK1, SGK2, SGK3, SGMS1, SGMS2, SGO1, SGO2, SGPL1, SGPP1, SGPP2, SGSH, SGSM1, SGSM2, SGSM3, SGTA, SGTB, SH2B1, SH2B2, SH2B3,
SH2D2A, SH2D3A, SH2D3C, SH2D4A, SH2D4B, SH2D5, SH2D6, SH2D7, SH3BGR, SH3BGRL, SH3BGRL2, SH3BGRL3, SH3BP1, SH3BP2, SH3BP4, SH3BP5, SH3BP5L, SH3D19, SH3GL1, SH3GL2, SH3GL3, SH3GLB1, SH3GLB2, SH3KBP1, SH3PXD2A,
SH3PXD2B, SH3RF1, SH3RF2, SH3RF3, SH3TC1, SH3TC2, SH3YL1, SHANK1, SHANK2, SHANK3, SHARPIN, SHB, SHBG, SHC1, SHC2, SHC3, SHC4, SHCBP1, SHCBP1L, SHD, SHE, SHF, SHFL, SHH, SHISA2,
SHISA3, SHISA4, SHISA5, SHISA6, SHISA7, SHISA8, SHISA9, SHISAL1, SHISAL2A, SHISAL2B, SHKBP1, SHLD1, SHLD2, SHLD3, SHMT1, SHMT2, SHOC1, SHOC2, SHOX2, SHPK, SHPRH, SHQ1, SHROOM1, SHROOM2, SHROOM3,
SIAH1, SIAH2, SIAH3, SIDT1, SIDT2, SIGIRR, SIGLEC1, SIGLEC10, SIGLEC12, SIGLEC14, SIGLEC15, SIGLEC5, SIGLEC6, SIGLEC7, SIGLEC8, SIGLEC9, SIGLECL1, SIGMAR1, SIK2, SIK3, SIKE1, SIL1, SIM1, SIM2, SIN3A,
SIN3B, SINHCAF, SIPA1, SIPA1L1, SIPA1L2, SIPA1L3, SIRAL1, SIRAL2, SIRPA, SIRPB1, SIRPB2, SIRPG, SIRT1, SIRT2, SIRT3, SIRT4, SIRT5, SIRT6, SIRT7, SIT1, SIVA1, SIX1, SIX2, SIX3, SIX4,
SIX5, SIX6, SKA1, SKA2, SKA3, SKAP1, SKI, SKIC2, SKIC3, SKIC8, SKIDA1, SKIL, SKOR1, SKOR2, SKP1, SKP2, SLA, SLA2, SLAIN1, SLAIN2, SLAMF1, SLAMF6, SLAMF7, SLAMF8, SLBP,
SLC10A1, SLC10A2, SLC10A3, SLC10A4, SLC10A6, SLC10A7, SLC11A1, SLC11A2, SLC12A1, SLC12A2, SLC12A3, SLC12A4, SLC12A5, SLC12A6, SLC12A7, SLC12A8, SLC12A9, SLC13A2, SLC13A5, SLC14A1, SLC14A2, SLC15A1, SLC15A2, SLC15A3, SLC15A4,
SLC16A10, SLC16A11, SLC16A13, SLC16A14, SLC16A2, SLC16A3, SLC16A5, SLC16A6, SLC16A7, SLC16A8, SLC16A9, SLC17A3, SLC17A5, SLC17A6, SLC17A7, SLC17A8, SLC17A9, SLC18A1, SLC18A2, SLC18A3, SLC18B1, SLC19A1, SLC19A2, SLC19A3, SLC1A1,
SLC1A2, SLC1A4, SLC1A5, SLC1A6, SLC1A7, SLC20A1, SLC20A2, SLC22A1, SLC22A11, SLC22A12, SLC22A13, SLC22A14, SLC22A15, SLC22A16, SLC22A17, SLC22A2, SLC22A23, SLC22A3, SLC22A31, SLC22A4, SLC22A5, SLC22A6, SLC22A8, SLC23A1, SLC23A2,
SLC23A3, SLC24A1, SLC24A2, SLC24A3, SLC24A4, SLC24A5, SLC25A1, SLC25A10, SLC25A11, SLC25A12, SLC25A13, SLC25A14, SLC25A15, SLC25A16, SLC25A17, SLC25A18, SLC25A19, SLC25A2, SLC25A20, SLC25A22, SLC25A23, SLC25A24, SLC25A25, SLC25A27, SLC25A28,
SLC25A29, SLC25A3, SLC25A30, SLC25A31, SLC25A32, SLC25A33, SLC25A34, SLC25A35, SLC25A36, SLC25A37, SLC25A38, SLC25A39, SLC25A4, SLC25A40, SLC25A41, SLC25A42, SLC25A43, SLC25A44, SLC25A45, SLC25A46, SLC25A47, SLC25A48, SLC25A5, SLC25A51, SLC25A53,
SLC25A6, SLC26A1, SLC26A10P, SLC26A11, SLC26A2, SLC26A4, SLC26A5, SLC26A6, SLC26A8, SLC26A9, SLC27A1, SLC27A2, SLC27A3, SLC27A4, SLC27A5, SLC27A6, SLC28A1, SLC28A2, SLC28A3, SLC29A1, SLC29A2, SLC29A3, SLC29A4, SLC2A1, SLC2A10,
SLC2A12, SLC2A13, SLC2A2, SLC2A3, SLC2A4, SLC2A4RG, SLC2A5, SLC2A6, SLC2A7, SLC2A8, SLC2A9, SLC30A1, SLC30A2, SLC30A4, SLC30A5, SLC30A6, SLC30A7, SLC30A9, SLC31A1, SLC31A2, SLC32A1, SLC33A1, SLC33A2, SLC34A1, SLC34A2,
SLC34A3, SLC35A2, SLC35A3, SLC35A4, SLC35A5, SLC35B1, SLC35B2, SLC35B3, SLC35B4, SLC35C1, SLC35D1, SLC35D2, SLC35D3, SLC35D4, SLC35E1, SLC35E2A, SLC35E2B, SLC35E3, SLC35E4, SLC35F1, SLC35F2, SLC35F3, SLC35F4, SLC35F5, SLC35F6,
SLC35G1, SLC35G2, SLC35G6, SLC35H1, SLC36A1, SLC36A2, SLC36A3, SLC36A4, SLC37A1, SLC37A2, SLC37A3, SLC38A1, SLC38A10, SLC38A11, SLC38A12, SLC38A2, SLC38A3, SLC38A4, SLC38A5, SLC38A6, SLC38A7, SLC38A8, SLC38A9, SLC39A1, SLC39A11,
SLC39A12, SLC39A13, SLC39A14, SLC39A2, SLC39A3, SLC39A4, SLC39A5, SLC39A6, SLC39A7, SLC39A8, SLC39A9, SLC3A2, SLC41A1, SLC41A2, SLC41A3, SLC43A1, SLC43A2, SLC43A3, SLC44A1, SLC44A2, SLC44A3, SLC45A1, SLC45A3, SLC45A4, SLC46A1,
SLC46A2, SLC46A3, SLC47A1, SLC47A2, SLC48A1, SLC49A3, SLC49A4, SLC4A1, SLC4A10, SLC4A11, SLC4A1AP, SLC4A2, SLC4A3, SLC4A4, SLC4A5, SLC4A7, SLC4A8, SLC4A9, SLC50A1, SLC51A, SLC51B, SLC52A2, SLC52A3, SLC5A1, SLC5A10,
SLC5A11, SLC5A2, SLC5A3, SLC5A5, SLC5A6, SLC5A7, SLC60A1, SLC60A2, SLC61A1, SLC66A1, SLC66A1LP, SLC66A2, SLC66A3, SLC67A1, SLC67A2, SLC68A1, SLC6A1, SLC6A11, SLC6A12, SLC6A13, SLC6A14, SLC6A15, SLC6A16, SLC6A17, SLC6A18,
SLC6A19, SLC6A20, SLC6A3, SLC6A4, SLC6A5, SLC6A6, SLC6A7, SLC6A8, SLC6A9, SLC71A1, SLC71A2, SLC71A3P, SLC75A1, SLC7A1, SLC7A10, SLC7A11, SLC7A14, SLC7A2, SLC7A4, SLC7A5, SLC7A6, SLC7A6OS, SLC7A7, SLC7A9, SLC8A2,
SLC8A3, SLC8B1, SLC9A1, SLC9A2, SLC9A4, SLC9A5, SLC9A6, SLC9A7, SLC9A8, SLC9A9, SLC9B1, SLC9C2, SLC9D1, SLCO3A1, SLCO4A1, SLCO4C1, SLCO5A1, SLF1, SLF2, SLFN11, SLFN12, SLFN12L, SLFN13, SLFN5, SLFNL1,
SLIRP, SLIRP-OT1, SLIT1, SLIT2, SLIT3, SLITRK1, SLITRK5, SLITRK6, SLK, SLMAP, SLPI, SLTM, SLU7, SLURP1, SLURP2, SLX4, SLX4IP, SLX9, SMAD1, SMAD2, SMAD3, SMAD4, SMAD5, SMAD6, SMAD7,
SMAD9, SMAGP, SMAP1, SMAP2, SMARCA2, SMARCA4, SMARCA5, SMARCAD1, SMARCAL1, SMARCB1, SMARCC1, SMARCC2, SMARCD1, SMARCD2, SMARCD3, SMARCE1, SMC1A, SMC1B, SMC2, SMC3, SMC4, SMC5, SMCHD1, SMCO4, SMCP,
SMCR8, SMDT1, SMG1, SMG5, SMG6, SMG7, SMG8, SMG9, SMIM1, SMIM10, SMIM10L1, SMIM10L2A, SMIM10L2B, SMIM12, SMIM13, SMIM14, SMIM15, SMIM17, SMIM19, SMIM22, SMIM24, SMIM26, SMIM29, SMIM3, SMIM30,
SMIM32, SMIM33, SMIM36, SMIM38, SMIM39, SMIM41, SMIM43, SMIM5, SMIM7, SMIM8, SMKR1, SMLR1, SMNDC1, SMO, SMOC1, SMOC2, SMOX, SMPD1, SMPD2, SMPD3, SMPD4, SMPDL3B, SMS, SMTN, SMTNL1,
SMTNL2, SMU1, SMUG1, SMURF1, SMURF2, SMYD2, SMYD3, SMYD4, SMYD5, SNAI1, SNAI2, SNAI3, SNAP23, SNAP25, SNAP29, SNAP47, SNAP91, SNAPC1, SNAPC2, SNAPC3, SNAPC4, SNAPC5, SNAPIN, SNCA, SNCAIP,
SNCB, SNCG, SND1, SNED1, SNF8, SNIP1, SNN, SNORC, SNPH, SNRK, SNRNP200, SNRNP25, SNRNP27, SNRNP35, SNRNP40, SNRNP48, SNRNP70, SNRPA, SNRPA1, SNRPB, SNRPB2, SNRPC, SNRPD1, SNRPD2, SNRPD3,
SNRPE, SNRPF, SNRPG, SNRPN, SNTA1, SNTB1, SNTB2, SNTG1, SNTG2, SNU13, SNUPN, SNURF, SNW1, SNX1, SNX10, SNX11, SNX12, SNX13, SNX14, SNX15, SNX16, SNX17, SNX18, SNX19, SNX2,
SNX20, SNX21, SNX22, SNX25, SNX27, SNX29, SNX3, SNX30, SNX31, SNX32, SNX33, SNX4, SNX5, SNX6, SNX7, SNX8, SNX9, SOAT1, SOAT2, SOBP, SOCS1, SOCS2, SOCS3, SOCS4, SOCS5,
SOCS6, SOD1, SOHLH1, SOHLH2, SON, SORBS1, SORBS2, SORBS3, SORCS1, SORCS2, SORCS3, SORD, SORL1, SORT1, SOS1, SOS2, SOST, SOWAHA, SOWAHB, SOWAHC, SOWAHD, SOX1, SOX10, SOX11, SOX12,
SOX13, SOX14, SOX15, SOX17, SOX18, SOX2, SOX21, SOX3, SOX30, SOX5, SOX6, SOX7, SOX8, SOX9, SP1, SP100, SP140, SP140L, SP2, SP3, SP4, SP5, SP6, SP7, SP8,
SP9, SPA17, SPAAR, SPACA1, SPACA4, SPACA5, SPACA6, SPACA9, SPACDR, SPAG1, SPAG16, SPAG17, SPAG4, SPAG5, SPAG6, SPAG7, SPAG8, SPAG9, SPARC, SPART, SPAST, SPATA1, SPATA12, SPATA13, SPATA17,
SPATA18, SPATA2, SPATA20, SPATA22, SPATA24, SPATA25, SPATA2L, SPATA3, SPATA31E1, SPATA31F3, SPATA32, SPATA33, SPATA4, SPATA6, SPATA6L, SPATA7, SPATA8, SPATC1, SPATS1, SPATS2, SPATS2L, SPC24, SPCS1, SPCS2, SPCS3,
SPDEF, SPDL1, SPDYA, SPDYC, SPDYE4, SPECC1, SPECC1L, SPEF1, SPEF2, SPEG, SPEM1, SPEM2, SPEM3, SPEN, SPESP1, SPG11, SPG7, SPHK1, SPHK2, SPHKAP, SPI1, SPIB, SPIC, SPICE1, SPIDR,
SPIN1, SPIN2B, SPIN3, SPIN4, SPINDOC, SPINK2, SPINT1, SPINT2, SPIRE1, SPIRE2, SPMAP2, SPMAP2L, SPMIP1, SPMIP2, SPMIP4, SPMIP5, SPMIP6, SPMIP8, SPMIP9, SPN, SPNS1, SPNS2, SPNS3, SPO11, SPOCD1
